Organism: Homo sapiens
Source: Harmonizome dataset CCLE Cell Line Gene Expression Profiles
Set type: cell line
Association: gene-cell line associations by differential expression of gene across cell lines
Measurement: gene expression by microarray

High expression (717):
TRAC, CD1B, TRBV7-3, ADAMTS17, CSMD1, CD1C, TRAV17, TLR5, EXOC4, ADH5, ZNF768, FBRS, DOCK1, FAM120AOS, SEC61A2, POLG, SEPTIN1, CD4, TRAV12-3, CD1E, CD1A, MYL11, ZAP70, TRAV5, PCBP3,
CHRNA2, SLC29A1, CIAO2B, PSME3IP1, STMN1, ZNF688, LOC51145, SNX30, PHKG2, TCF7, CNOT1, PAFAH2, RNF113A, PRR14, LOC283887, DGCR8, ZNF48, CNTROB, C17orf67, ZNF764, XPNPEP2, KANK4, CD244, CD8B, LOC100507600,
PON1, RRN3P3, CD8A, TLX3, NCR2, TRAV16, OGN, BEST3, RBM33, TRAV13-2, CD3E, MYO18B, PUDP, TICRR, SIT1, VANGL1, ZNF548, LOC729970, KDM3A, CHFR, TRBC2, ZSCAN25, ANKZF1, H4C4, PLEKHG1,
RHOXF1, STIM1, SIAH2, TPT1-AS1, PRKCH, PLCL1, MKI67, HCG27, EVL, TRAV8-6, NUDT9P1, PTCRA, FGR, H2BC13, ZNF418, SERTAD2, POLM, STK11IP, CMTM3, CD5, DNA2, SRD5A2, C21orf58, MVB12B, TDP1,
CEP85, CNOT6L, LINC00526, ZKSCAN2, TSPYL3, ARID1A, GPR34, CDKN2D, SMCO4, C3orf52, H4C6, PDP2, CLK3, IDH2, H1-10, CKM, RMND5A, NRF1, LDLRAD4, TNFRSF4, ELOVL5, RNF40, KDM4B, CD6, AGTR2,
UXT, LINC01550, RSBN1, RBMX2, SHROOM2, GAL3ST4, LOC283693, TTC28-AS1, RBM15, SAFB, DIS3L2, MCPH1, ZEB1-AS1, MAL, RPIA, ITK, METAP1, ODF2, SRCAP, PHRF1, ZNF461, HCFC1, MYL5, SBF1, USP1,
ATXN2L, PPP2R3B, FAM53C, GTF3C5, ASF1B, ZNF256, ZSCAN4, PSD2, IL4, EPHB6, CR2, TRBV7-8, LHFPL1, CD3D, LRRC37B, LEF1, SMPD3, APBB1IP, PDE6D, SH3TC1, ZBED4, TFDP2, TRRAP, ADA, DDX50,
PDE6B, RAD54L, CXCR4, CHRNA6, HIVEP2, GPANK1, MIR210HG, SLIT1, NPPC, APLNR, LETM1, SGF29, LOC100630918, RBMXL2, LSM11, ZNF689, CDCA5, ETS2, MYBL2, SPEN-AS1, KATNB1, C9orf40, H4C1, SLC25A15, NEIL3,
ZNF318, ZNF747, PSD4, TRAF3IP3, APBB1, NSD2, CKLF, ING1, MATN4, MGC16142, ARHGEF1, NAE1, CD7, H3C1, VIPR2, ZNF668, ANKMY1, HECW1-IT1, ZNF665, TMEM143, SPATC1L, GPI, ZNF496, CDR2, LOC100131655,
ZNF154, SUSD4, HADH, NOTCH1, BUD13, RAB37, LOC730236, DCTPP1, CAHM, PDCD1, H2BC8, BARD1, MSL2, DRP2, RELB, AURKB, ZNF22-AS1, LRTM3, GLCCI1, E2F8, PROSER1, LOC81691, NCR3, BICRA, POMC,
YEATS2, ATP2A3, SEMA7A, ABHD10, PHF2, ZNF836, TAS2R41, ZNF137P, ZNF160, CMTM2, GID4, HES4, ZNF292, PHKA2, AEBP1, POLD1, GCSAM, PANK4, WDR54, VPS26B, IL2RG, FYB1, FNBP1, H4C13, NCAPD2,
BRD1, ITGAE, DICER1-AS1, PCDH9, C12orf57, AFF2, ZP1, KDM3B, LCK, ZBTB5, ASPRV1, CCND3, CD2, EMID1, SYN1, HNRNPA0, LOC100506379, ASMTL, RFWD3, CD1D, RHBDD1, CRTC3, SATB1, RDM1, CYP3A43,
ABI1, CCDC167, DLX2, ZNF577, TUBB, OSBPL5, CD247, GOT2, ATF5, KIF2C, ACTMAP, FBXO43, SIRT4, LINC03040, PTP4A2, ZNF211, ZNF563, CCNI, HASPIN, KIF3A, ACRV1, GINS3, UMODL1, ARHGAP19, P2RY8,
PMFBP1, SAP30, ZXDC, SASH3, PTGR3, ADGRF3, RASGRP1, FBXO46, FBXO42, CTDP1, CKAP5, HP1BP3, MTRFR, ZNF671, TMEM107, BBOX1, RBM38, SNTG2, CD3G, NHLRC3, ANAPC16, ZNF629, TMEM31, CDC25B, LOC643201,
WHRN, CCNA2, ZNF853, DIDO1, DHX8, CTC1, CD300A, WDR83, FIGNL1, MCUB, OBSCN, CAMK4, ATP9B, LOC100507283, H3C7, LOC401463, CASP2, GTF3C1, ANGPTL7, SEPHS2, NCAPD3, ZNF416, LOC150051, H3C2, COL10A1,
PPP2R5D, FIRRM, DOCK2, ENO1-AS1, KATNA1, LOC100128361, COPG2, PVRIG, ZBTB1, TNN, TSHZ1, TRAT1, NEMP1, BUB1B, IKZF1, MED30, MAP2K5, CHRNA3, LOC100130503, ZNF101, GOLGA2P5, H4C5, SMIM24, ING5, NINL,
SERGEF, ATG4B, GPR174, MZT2B, CASC15, FBXO41, TBCD, ZNF444, CPSF7, SDE2, SAXO4, HJURP, ATP6AP1L, ZNF785, NUP62, SNRPA, RLIG1, KDM4C, MEX3C, RORB, DCAF5, MXI1, ALKBH5, SIVA1, SH2D1A,
ELOVL4, ZNF510, ZNF837, ZNF624, DEUP1, UQCRC2, HIPK1, EZH2, LTB, ZBTB21, H3C11, ZBTB14, ZNF135, TNRC6C, GRK3, SEPTIN9, ZNRF1, ERICH1, CCSAP, NT5M, NAT14, UTY, DCP2, TYMS, FDFT1,
CD48, IRAK4, FBXO5, C6, CD72, CYFIP2, ORAI3, AP5B1, SSH2, ZMAT5, PTDSS1, ACAP1, NCOA6, DCAF15, ZNF549, HTRA2, SEPHS1, CX3CR1, LRCH1, USP9Y, ZNF436-AS1, THEMIS, HECA, BCR, CNOT8,
NONO, TFCP2, AIP, H2AC17, C4orf46, GDF9, SERPINB9, ARHGEF9, HMGXB4, BRD3, SEC31B, CDCA8, C20orf203, KRI1, NEDD1, PHF13, ANXA2R, ST3GAL5, RLF, ARMC12, FBXW4P1, ADCK2, WAPL, ZNF18, CSRNP2,
POLDIP3, UBE2R2, SLC9A8, ING4, DHTKD1, CXorf65, NEMP2, ANKS6, DOT1L, USP11, MYO7B, IPMK, GLE1, DMC1, R3HDM1, LBR, CORO2A, CD28, LAX1, RNASEH2B, CHI3L2, IL7R, PCBP1, SNAPC3, GNB1L,
LINC00528, ATP2A1, KBTBD7, TMPO, TCAM1P, SREBF2, PDK3, CNPY3, USP44, GPSM3, LINC00427, RNF111, ILF3, TBP, PARP11, HPS4, PCBP1-AS1, SMG9, ZNF653, SCMH1, SLA, IGKV4-1, FAM162A, HMGB2, P2RX5,
FZR1, BCL11B, KAT5, COL6A5, TRNAU1AP, PTPN6, PELI2, GALK1, CENPV, YPEL1, MYOM2, PRNT, ZNF230, SLAMF1, NUMA1, L3MBTL1, TOP3B, AGBL2, TTTY15, HNRNPF, DUSP18, STKLD1, BOLL, KIF14, SFI1,
SAMTOR, ZIK1, CR1, ZNF236, LIG3, RAD21-AS1, DNTT, SAP130, USP51, SYCE2, FANCI, MINDY2, FAM111A, PJVK, LRRC63, TAF8, LOC100130992, SCAI, ESPL1, FAM193A, LOC100507462, LIG4, TET3, MAPKAPK5-AS1, GTSE1,
NTN5, NUSAP1, BCHE, FLT3LG, BEND5, LOC400099, DTX1, RAPGEF5, IGFBP2, RAP1GDS1, DOCK8, RUNX3, HDAC7, PATZ1, SPNS3, LRGUK, PITPNM2, PAN3-AS1, COPS7B, TACC3, ZNF329, USP37, PARP16, JAML, SKA1,
RORC, CCDC62, PABIR1, MYH3, WDCP, SEPTIN6, SUPT20H, THAP2, CDPF1, NKD2, WNT3, MMAB, SLC25A45, ARHGAP11A, MZT2A, H4C2, HLTF, TOP2A, ABHD17B, TOX, PPIL3, LY6G6E, GRK2, DENND11, PDE6G,
PNRC1, TNKS2, LCMT1, ZNF606, FLJ38379, DAPK1, GPBP1L1, LOC554206, NARF, SAP30L, ZNF382, LOC100507217, H2AC4, CLRN1-AS1, TTF1, SH2D3C, CRYBB2P1, ABTB3, KPTN, ADA2, SRSF4, HDGFL2, OTX2, RAVER1, C10orf88,
CARINH, ZC3H18, CSK, MOV10, HK1, DCK, NCAPG2, PAXIP1, FRAT1, SEC24B, GRAP2, POLA2, LOC100507468, MCM10, CUL9, TRMT2A, SP2, TMEM131L, MCM2, TRMT10A, DARS1, ZNF551, UBR7, INSIG2, E2F2,
HEXA-AS1, HDAC4, CDK8, NSMCE1, UBE2T, GFI1, TTI2, RUNDC1, ZBTB3, KDM2B, GTSE1-DT, HAUS4, KMT5A, LOC100132356, TLE3, ADNP2, HNRNPUL1

Low expression (339):
MSH6, MSRB1, FBXO11, SELENOK, ARF4, RGS19, GPD1L, FOXD3, RARS1, TMEM106B, ARIH2, HSPA1B, HOMER1, SPCS1, IQGAP3, JUNB, PPDPF, CSTF2, MORN2, MAFF, STUB1, PAXX, REEP5, MUL1, ERLEC1,
CEBPZ, XBP1, PDPK1, TFDP1, ECHS1, FZD9, GJA5, GRN, TSPO, FCHO2, NRBP2, ATP6V0D1, RIPOR1, ZNF57, MPHOSPH10, OCRL, HOOK2, MICALL2, NT5DC2, HMOX2, NHERF2, GLYR1, CALM2, GGA2, CSTB,
EGLN1, NAGPA, STX1A, SIRPB1, TBC1D12, UBE2D4, TSLIG3A, KIF9, GLT8D1, ZCCHC14, SLC25A4, IFT172, RSPH3, UNC13B, ZNF77, MYLIP, DYNC2LI1, PRELID1, ZDHHC14, PRKAR2A, GPT2, TMEM43, ANXA5, F13B, CLCC1,
PDXK, RAB40B, YIPF4, STXBP5, ANO2, DAG1, MIR3682, PCGF2, CD151, TCEA2, NKIRAS1, APOH, DNAJA3, DPY30, CACNB3, ARHGEF12, NSMF, SWAP70, ARPC4, CTNNA1, SNX25, MAP3K5, PLOD1, TST, B4GALT7,
VPS35, NDUFB10, NR0B2, CLCN7, AGTRAP, UGGT2, IQCE, THRA, PAQR9, MCFD2, FMR1, VPS37C, LOC100507537, RGS7BP, LOC284788, UBA3, CTNNB1, PYCR1, BCL2L2, DPCD, TUBA4A, CBR1, IRF6, PREPL, SLC2A6,
ANXA2P2, ANXA2, GCAT, SELENON, MRPL41, ACVR2A, POLL, THSD7B, AGPAT2, C3orf85, SERPINB6, CAPN2, ALDH3A2, SPATA2L, PPP1R21, LMNA, PELI3, SOX1, ZNF302, EMC3, NUDT16, UTP4, NME4, CDK15, ETV3,
TBC1D24, LRFN5, FAHD1, SAMHD1, KIF7, SELE, ST7, FGD5-AS1, ZBTB7B, MTMR7, TMEM131, TMED9, SRRM2, FARP1, MANF, MBNL2, LAMC1, PC, SPATA3, STX3, ACAA2, METTL22, PRKAG2, ITSN1, RAB1A,
LGALSL, ACBD3, GOLGA4, BMPR1A, ATP6V0C, ZNF205, CDIPT, MPST, TYW2, IFNA16, TMEM115, HSPA1L, AHR, EPRS1, LINC00410, NMRAL1, EFHC1, EI24, TRAK2, BOD1, TEX35, MYDGF, WDR73, EFNA4, PGP,
CD2BP2, HGS, FLG, GRINA, DPH3, KIF3B, AGAP3, ZNF268, MACROD1, PSMD6, MTX3, AFDN, NCS1, CTSA, DALRD3, CTTNBP2, DDX27, SLC2A8, PSAT1, PWWP2B, MORN4, PSEN2, CLEC14A, PSMD12, ITFG1,
BTD, HELB, STPG1, SERPIND1, TOR1AIP2, ADH1C, OR2F1, ENTPD7, FAF2, DDN, SLC30A6, KCNMB2, ALDH7A1, SLC35B2, CREG1, MIR22HG, ATP6V0A1, ZNF74, YAE1, COTL1, CCDC47, FNDC8, LINC02078, PRXL2C, BMPR2,
FAM185A, WASHC4, SMAD7, ANKRD9, LPAL2, C3AR1, SPOPL, MGAT4B, KLF11, SFXN3, PRKCD, PNPLA4, MT1X, PIGF, PEX11A, WDR35, LINC00313, ANKRD35, PDIA5, YBX3, KIAA1191, NIP7, TEAD1, FKBP14, GP6,
GLB1, DDAH1, SLC49A4, ATP6V0E1, SAMD15, TSR3, LOC284632, ANO7, NPPB, LOC643072, PNOC, CEBPD, EIF2AK2, IFTAP, SOWAHC, HS3ST4, GAS2L1, MROH1, RERG, ABCA17P, BORCS8, PTK2, THEM4, PTGES2, KLHL26,
NFIC, UBE2E2, LRRC73, GAS2L3, MAFG, KRT20, MFSD1, ADAM9, PDLIM1, MAPK12, HES5, NEK6, ADCY9, CHRM3, LAMA5, GPATCH4, CCDC149, THAP10, TBC1D16, GAPT, EIF5B, SH3GL1, S100A9, RPGRIP1L, MYBPH,
PMM2, COL22A1, CSRP2, OSR2, SLC25A29, UNKL, IGSF11-AS1, LGALS3, CNPY2, ASNS, METTL1, BIRC6, XPC, TMEM184B

Gene set: HPBALL
Human T cell leukemia cell line; established from the peripheral blood of a 14-year-old Japanese boy with ALL and thymoma at diagnosis in 1973. (BRENDA Tissue and Enzyme Source Ontology, BTO_0001952)
